# double-stranded DNA binding

Organism: Homo sapiens
Source: Harmonizome dataset GO Molecular Function Annotations 2025
Set type: molecular function
Association: gene-molecular function associations from curated gene annotations
Measurement: association by literature curation

Interacting selectively and non-covalently with double-stranded DNA. (Gene Ontology, GO_0003690)

Genes (652):
ABL1 AHR AIM2 ALX1 ALX3 ALX4 APEX1 APTX ARGFX ARNT2 ARX ASCL1 ASCL2 ATF3 ATF4 ATF6 ATF6B ATF7 ATOH1 ATOH7 BACH2 BANF1 BARHL1 BARHL2 BARX2
BATF BATF3 BBX BCL11B BCL6 BCL6B BHLHA15 BHLHE22 BHLHE23 BHLHE40 BHLHE41 BMAL1 BSX C19orf33 CAMTA1 CAMTA2 CCDC169-SOHLH2 CDX1 CDX2 CDX4 CEBPB CEBPD CEBPE CEBPG CENPS-CORT
CENPX CGAS CGGBP1 CLOCK CPSF4 CREB1 CREB3L1 CREB3L4 CREB5 CREM CRX CRY1 CTCF CUX1 CUX2 DAND5 DDX11 DDX60 DHX9 DLX1 DLX2 DLX3 DLX4 DLX5 DLX6
DMBX1 DMRT1 DMRT3 DMRTA1 DMRTA2 DMRTC2 DPF1 DPRX DRGX DUX4 DUXA E2F1 E2F2 E2F3 E2F4 E2F7 E2F8 EGFR EGR1 EGR2 EGR3 EGR4 ELF2 ELF3 ELF4
ELF5 ELK4 ELOF1 EMX1 EMX2 EN1 EN2 EOMES ERCC5 ERG ESR1 ESRRA ESRRB ESRRG ESX1 ETS2 ETV1 ETV2 ETV3 ETV4 ETV5 ETV7 EVX1 EVX2 FBH1
FEN1 FERD3L FEV FIGLA FLII FOS FOSB FOSL1 FOXA1 FOXA2 FOXA3 FOXB1 FOXC2 FOXD2 FOXD3 FOXE1 FOXG1 FOXI1 FOXJ2 FOXJ3 FOXK1 FOXL2 FOXN2 FOXO3 FOXO4
FOXP1 FOXP3 FOXQ1 FOXR1 FOXR2 GABPA GATA1 GATA2 GATA3 GATA4 GATA5 GATA6 GBX2 GCM1 GCM2 GDNF GFI1 GFI1B GLI2 GLI3 GLIS1 GLIS2 GMEB1 GMEB2 GRHL1
GSC GSC2 GSX1 GSX2 GTF2H4 H1-0 H1-1 H1-10 H1-2 H1-3 H1-4 H1-5 H1-6 H1-7 H1-8 HAND2 HES2 HES5 HES6 HES7 HESX1 HEY1 HEY2 HIC1 HID1
HIVEP1 HLF HMBOX1 HMGB1 HMGB2 HMGB3 HMX1 HMX2 HNF1A HNRNPDL HNRNPU HOXA1 HOXA10 HOXA11 HOXA13 HOXA2 HOXA4 HOXA5 HOXA6 HOXA7 HOXA9 HOXB1 HOXB13 HOXB2 HOXB4
HOXB5 HOXB6 HOXB7 HOXB8 HOXB9 HOXC10 HOXC11 HOXC12 HOXC13 HOXC4 HOXC8 HOXC9 HOXD1 HOXD10 HOXD11 HOXD12 HOXD13 HOXD3 HOXD4 HOXD8 HOXD9 HSD17B4 HSF1 HSF2 HSF4
HSF5 HSFY1 IFI16 IFIT5 IRF2 IRF3 IRF4 IRF5 IRF6 IRF7 IRF8 IRF9 IRX1 IRX3 IRX5 ISL1 ISL2 ISX JDP2 JUN JUND KCNH8 KDM5B KIN KLF10
KLF11 KLF12 KLF13 KLF14 KLF15 KLF16 KLF17 KLF2 KLF3 KLF4 KLF5 KLF6 LBX1 LBX2 LEF1 LHX1 LHX4 LHX5 LHX6 LHX8 LHX9 LIN28B LMX1A LMX1B LOC102724023
MACROH2A1 MAF MAFA MAFF MAFG MAPT MAX MBD1 MBNL2 MECP2 MEF2B MEF2C MEF2D MEIS2 MEIS3 MEN1 MEOX1 MEOX2 MESP2 MIA3 MIXL1 MLXIPL MNDA MNX1 MRE11
MSGN1 MSH2 MSH3 MSH4 MSH5 MSH6 MSX1 MSX2 MTERF1 MYBL2 MYCN MYF6 MYOD1 MYOG MYT1 NANOG NEIL3 NEUROD1 NEUROD2 NEUROG1 NEUROG2 NFAT5 NFATC1 NFATC2 NFATC3
NFATC4 NFE2 NFIB NFIX NFKB2 NHLH1 NHLH2 NKX2-3 NKX2-5 NKX2-8 NKX3-1 NKX3-2 NKX6-2 NKX6-3 NLRP1 NOTO NPAS2 NR1D1 NR1D2 NR1I2 NR1I3 NR2C1 NR2C2 NR2E1 NR2F1
NR2F6 NR3C1 NR3C2 NR4A1 NR4A2 NR5A1 NR5A2 NR6A1 NRL NTHL1 NUCKS1 OLIG2 OLIG3 ONECUT1 ONECUT2 ONECUT3 OSR1 OSR2 OTX1 OTX2 OVOL1 OVOL2 PARK7 PAX1 PAX2
PAX3 PAX4 PAX6 PAX7 PAX8 PAX9 PBX1 PCID2 PDHX PHOX2A PHOX2B PIN4 PITX1 PITX2 PITX3 PKNOX1 PKNOX2 PNKP POLG2 POLR3F POU1F1 POU2F2 POU2F3 POU3F1 POU3F2
POU3F4 POU4F1 POU4F3 POU5F1 POU6F1 PPARD PPARG PQBP1 PRDM1 PRDM4 PRKDC PROP1 PROX1 PRRX2 PSIP1 PSMC3IP PTF1A PURA PYHIN1 RAD50 RAD51 RAD51AP1 RAD51B RARA RARB
RARG RAX RBMS1 REXO4 RFX1 RFX2 RFX3 RFX4 RFX5 RFX7 RHOXF1 RHOXF2 RNASEH2A RORB RORC RPS3 RUNX2 RUNX3 RXRA RXRB RXRG SAFB SATB1 SCRT1 SCRT2
SETMAR SHOX SHOX2 SIX1 SIX2 SIX3 SIX4 SIX6 SKOR1 SKOR2 SLC25A37 SMAD2 SMAD5 SMC3 SMIM44 SNAI1 SNAI2 SNAI3 SOX10 SOX12 SOX14 SOX18 SOX3 SOX30 SOX4
SOX7 SOX8 SOX9 SP2 SP3 SP8 SP9 SPDEF SPIB SPRTN SREBF1 SREBF2 SRF STAT1 SYCP1 TARDBP TBX1 TBX15 TBX18 TBX19 TBX2 TBX20 TBX21 TBX3 TBX6
TBXT TCF12 TCF21 TCF7 TCF7L1 TCF7L2 TCFL5 TDG TDP1 TEAD1 TEAD2 TEF TERF1 TERF2 TFAP2A TFAP2B TFAP2C TFAP2E TFAP4 TFCP2 TFCP2L1 TFE3 TFEB TFEC TGIF1
TGIF2 TGIF2LX TGIF2LY THRB TLX2 TLX3 TOP1 UBP1 UHRF1 UNCX USF1 USF2 VAX1 VAX2 VENTX VSX1 VSX2 WDR48 WHR1 WT1 XBP1 XPA XRCC5 XRCC6 YBX1
YY1 YY2 ZBED1 ZBP1 ZBTB12 ZBTB14 ZBTB18 ZBTB2 ZBTB20 ZBTB22 ZBTB26 ZBTB32 ZBTB33 ZBTB37 ZBTB43 ZBTB45 ZBTB48 ZBTB7A ZBTB7B ZCCHC3 ZFP1 ZFP41 ZFP42 ZIC1 ZIC3
ZIC4 ZIC5 ZKSCAN2 ZMYND11 ZNF12 ZNF140 ZNF174 ZNF177 ZNF23 ZNF250 ZNF263 ZNF274 ZNF276 ZNF281 ZNF282 ZNF296 ZNF32 ZNF343 ZNF345 ZNF384 ZNF385D ZNF396 ZNF410 ZNF444 ZNF445
ZNF449 ZNF454 ZNF460 ZNF501 ZNF524 ZNF580 ZNF597 ZNF638 ZNF660 ZNF684 ZNF704 ZNF713 ZNF740 ZNF75A ZNF76 ZNF768 ZNF771 ZNF784 ZNF787 ZNF821 ZSCAN1 ZSCAN16 ZSCAN23 ZSCAN29 ZSCAN4
ZSCAN5A ZSCAN9

Link: http://amigo.geneontology.org/amigo/term/GO:0003690
